PKN2
Homo sapiens, miEAA, NPInter mature

microRNAs (83):
- hsa-miR-195-3p
- hsa-miR-142-3p
- hsa-miR-466
- hsa-miR-100-3p
- hsa-miR-520d-3p
- hsa-miR-452-3p
- hsa-miR-548p
- hsa-miR-4458
- hsa-miR-943
- hsa-miR-520h
- hsa-miR-93-3p
- hsa-miR-15b-3p
- hsa-miR-20b-3p
- hsa-miR-202-3p
- hsa-miR-579-3p
- hsa-miR-154-3p
- hsa-miR-16-1-3p
- hsa-miR-4329
- hsa-miR-106b-3p
- hsa-miR-616-3p
- hsa-miR-22-3p
- hsa-miR-455-3p
- hsa-miR-4282
- hsa-miR-26a-2-3p
- hsa-miR-520f-3p
- hsa-miR-4277
- hsa-miR-151a-3p
- hsa-miR-4500
- hsa-miR-1208
- hsa-miR-569
- hsa-miR-340-3p
- hsa-miR-26a-1-3p
- hsa-miR-320a-3p
- hsa-miR-302b-3p
- hsa-miR-144-3p
- hsa-miR-20a-3p
- hsa-miR-15a-3p
- hsa-miR-373-3p
- hsa-miR-520c-3p
- hsa-miR-544b
- hsa-miR-302e
- hsa-miR-520b-3p
- hsa-miR-1200
- hsa-miR-548x-3p
- hsa-miR-501-3p
- hsa-miR-944
- hsa-miR-302d-3p
- hsa-miR-4274
- hsa-miR-320c
- hsa-miR-9-3p
- hsa-miR-520a-3p
- hsa-miR-17-3p
- hsa-miR-4255
- hsa-miR-320d
- hsa-miR-556-3p
- hsa-miR-892c-3p
- hsa-miR-636
- hsa-miR-524-3p
- hsa-miR-302a-3p
- hsa-miR-374b-3p
- hsa-miR-21-3p
- hsa-miR-526b-3p
- hsa-miR-320b
- hsa-miR-302c-3p
- hsa-miR-590-3p
- hsa-miR-1284
- hsa-miR-130a-3p
- hsa-miR-519d-3p
- hsa-miR-568
- hsa-miR-548c-3p
- hsa-miR-4676-3p
- hsa-miR-664a-3p
- hsa-miR-520g-3p
- hsa-miR-520e-3p
- hsa-miR-372-3p
- hsa-miR-374a-3p
- hsa-miR-3163
- hsa-miR-155-3p
- hsa-miR-584-5p
- hsa-miR-106a-3p
- hsa-miR-26b-3p
- hsa-miR-98-5p
- hsa-miR-127-3p
